Organism: Drosophila melanogaster
Source: FlyEnrichr library GO Biological Process GeneRIF
Set type: genes linked to the term through PubMed papers that mention both

Genes (26):
NetB, fz, PGRP-SD, AP-2alpha, crb, obst-A, glide, ci, ppk26, hh, gcm, syd, smo, Arf1, Rab5, shg, tkv, bnl, Rab8, scrib, fra, sdt, NetA, aPKC, dpp,
gish

Gene list: protein localization to cell surface (GO:0034394)
